branching morphogenesis of an epithelial tube
Canis lupus familiaris, Gene Ontology annotations

The process in which the anatomical structures of branches in an epithelial tube are generated and organized. A tube is a long hollow cylinder.

Identifier: GO:0048754
Parent terms: is a tube morphogenesis; is a morphogenesis of a branching epithelium; part of epithelial tube morphogenesis
Child terms with annotated genes: branching involved in blood vessel morphogenesis (8); branching involved in ureteric bud morphogenesis (7); epithelial tube branching involved in lung morphogenesis (3); branching involved in mammary gland duct morphogenesis (1); branching involved in lymph vessel morphogenesis (1)
Aspect: biological process
Evidence codes: IEA electronic annotation; ISS sequence or structural similarity

Genes annotated directly (1):
- PKHD1 (PKHD1 ciliary IPT domain containing fibrocystin/polyductin): acts upstream of positive effect, ISS

Genes annotated directly: involved in, IEA (4):
- RASIP1 (Ras interacting protein 1)
- MET (MET proto-oncogene, receptor tyrosine kinase)
- FGF10 (fibroblast growth factor 10)
- MKS1 (MKS transition zone complex subunit 1)

Further genes annotated to more specific terms (19):
WT1, SEMA3E, CTSH, TIE1, DLL4, GDF2, ENG, LHX1, SFRP2, TBX2, EDNRA, LOC489516, BMP4, HS3ST3A1, EPHA2, PKD2, FGF1, COL4A1, NRARP
